microRNA set: ATM Signaling Network in Development and Disease 
Species: Homo sapiens
Database: miEAA, miRPathDB WikiPathways mature

microRNAs (37):
hsa-miR-626, hsa-miR-3141, hsa-miR-223-3p, hsa-miR-505-3p, hsa-miR-497-5p, hsa-miR-6805-5p, hsa-miR-744-5p, hsa-miR-6813-5p, hsa-miR-424-5p, hsa-miR-4713-3p, hsa-miR-4278, hsa-miR-4747-3p, hsa-miR-99a-3p, hsa-miR-6074, hsa-miR-16-5p, hsa-miR-3162-5p, hsa-miR-376c-3p, hsa-miR-4767, hsa-miR-6876-3p, hsa-miR-1236-5p, hsa-miR-4675, hsa-miR-133b, hsa-miR-15a-5p, hsa-miR-138-5p, hsa-miR-556-3p,
hsa-miR-99b-5p, hsa-miR-196b-5p, hsa-miR-185-5p, hsa-miR-6507-5p, hsa-miR-4741, hsa-miR-19a-3p, hsa-miR-604, hsa-miR-19b-3p, hsa-miR-488-5p, hsa-miR-182-5p, hsa-miR-99b-3p, hsa-miR-6732-5p
